# negative regulation of heart looping

Organism: Rattus norvegicus
Source: Gene Ontology annotations
Aspect: biological process
Evidence codes: IEA electronic annotation; ISO sequence orthology

Any process that stops, prevents or reduces the frequency, rate or extent of heart looping.

Genes annotated directly (1):
- Tbx2 (T-box transcription factor 2): involved in, IEA; ISO

Identifier: GO:1901208
Synonyms: down regulation of cardiac looping; down regulation of heart looping; down-regulation of cardiac looping; down-regulation of heart looping; downregulation of cardiac looping; downregulation of heart looping
Parent terms: is a regulation of heart looping; is a negative regulation of morphogenesis of an epithelium
Regulates: negatively regulates heart looping
